# GOCC_PLASMA_MEMBRANE_SIGNALING_RECEPTOR_COMPLEX

Organism: Mus musculus
Source: MSigDB 2026.2.Mm, GO cellular component

plasma membrane signaling receptor complex

Members (228):
Il13ra1, Il1r1, Chrnb1, Il18r1, Tas1r2, Ptk2b, Diablo, Chrna10, Grin3b, Itgb2, Il6ra, Cntfr, Itgb6, Jak2, Grik2, Eps8, Cd6, Tlr2, Acvr1c, Calcr, Ifnlr1, Itga9, Chrna3, Grm1, Itgb3,
Itga3, Vwc2, Tgfb1, Itgae, Trbc2, Chrnd, Tas1r3, Il1b, Cd40, Chuk, Tlr1, Il13, Lrrtm4, Gp5, Il4, Gria1, Shisa8, Ceacam2, Itga5, Gp9, Apbb1ip, Calcrl, Chrna2, Drd2, Csf2ra,
Grid1, Grin1, Grin3a, Insr, Irs1, Itga1, Chrng, Cnih2, Il22ra1, Insrr, Grin2d, Htr3b, Itgb2l, Lyn, Erbb3, Gpr156, Gp1bb, Il20ra, Shisa9, Erbb2, Itgb8, Traf3, Cpt1c, Sdcbp, Il12a,
Il2ra, Rnf31, Il6, Tgfbr1, Itga2, Il18, Acvr2b, Csf2rb2, Itga11, Itgad, Tfrc, Gria2, Itga6, Syk, Grid2, Cnih3, Ramp3, Ighe, Vwc2l, Acvr2a, Birc2, Ins1, Gabbr1, Gria3, Bmp2,
Ramp2, Trbc1, Chrne, Itga4, Il2rg, Ighd, Il20, Il12rb2, Cd3g, Il23r, Tgfb3, Cd3d, Ackr1, Acvrl1, Csf2, Abhd6, Traf6, Shisa6, Cxcr2, B2m, Il1rap, Cacng8, Itgax, Chrna4, Itgav,
Itgb1, Chrna7, Skap1, Itga8, Ins2, Osmr, Cxcr1, Pmp22, Il18rap, Ceacam1, Ptpn6, Grik5, Igf1r, Htr3a, Olfm2, Alcam, Hfe, Grik1, Htra2, Itgam, Porcn, Chrnb3, Itga10, Hjv, Abhd12,
Stxbp5, Cacng2, Grin2a, Tyk2, Traf5, Olfm3, Dlg4, Itgb5, Il12b, Cd247, Cacng3, Tspan32, Dlg3, Il6st, Itgb4, Iglc1, Zap70, Gria4, Rarres2, Chrna5, Il23a, Itgb7, Itgal, Cacng7, Gabbr2,
Chrnb2, Itga2b, Grik3, Chrnb4, Cmklr2, Il1r2, Lifr, Grin2c, Itgbl1, Chrna1, Tfr2, Il27ra, Gp1ba, Flna, Itga7, Trav18, Emilin1, Cacng4, Ighm, Csf2rb, Trf, Cd79a, Trat1, Grik4, Il20rb,
Plp1, Chrna9, Trbv19, Nrn1, Il2rb, Tlr6, Grin2b, Cd3e, Ticam2, Ifnl3, Traf2, Ikbkb, Ifnl2, Acvr1, Cacng5, Drd1, Ramp1, Sacm1l, Il12rb1, Il4ra, Cd79b, Chrna6, Igkc, Olfm1, Tgfbr2,
Acvr1b, Lime1, Il2

Exact source: GO:0098802
